Disease: immunodeficiency 11A
Species: Homo sapiens
Database: Alliance of Genome Resources disease annotations
Description: A severe combined immunodeficiency characterized by defective intracellular signaling in T and B cells, increased numbers of transitional B cells, hypogammaglobulinemia, decreased numbers of regulatory T cells and defects in T-cell function that has material basis in homozygous or compound heterozygous mutation in the CARD11 gene on chromosome 7p22.2.
Identifier: DOID:0111957
Synonyms: CARD11 deficiency; CARD11 Immunodeficiency; IMD11; IMD11A; immunodeficiency 11; SCID due to CARD11 deficiency
Parent terms: is a autosomal recessive disease; is a severe combined immunodeficiency
Evidence codes: IAGP association of genotype and phenotype

Associated genes (1):
- CARD11 (caspase recruitment domain family member 11): implicated, IAGP
